cellular response to organic substance (GO:0071310)
Mus musculus, miEAA, GO Annotations indirect mature

microRNAs (159):
mmu-let-7a-5p, mmu-let-7b-5p, mmu-let-7e-5p, mmu-miR-105, mmu-miR-106a-5p, mmu-miR-106b-5p, mmu-miR-1187, mmu-miR-122-5p, mmu-miR-124-3p, mmu-miR-125a-5p, mmu-miR-125b-2-3p, mmu-miR-125b-5p, mmu-miR-126a-5p, mmu-miR-128-3p, mmu-miR-129-5p, mmu-miR-130a-3p, mmu-miR-130b-3p, mmu-miR-136-5p, mmu-miR-138-5p, mmu-miR-149-5p, mmu-miR-150-5p, mmu-miR-153-3p, mmu-miR-155-5p, mmu-miR-15a-5p, mmu-miR-16-5p,
mmu-miR-17-5p, mmu-miR-181a-5p, mmu-miR-181b-5p, mmu-miR-188-3p, mmu-miR-1896, mmu-miR-1897-5p, mmu-miR-1904, mmu-miR-190a-5p, mmu-miR-1933-3p, mmu-miR-1958, mmu-miR-195a-5p, mmu-miR-19a-3p, mmu-miR-19b-3p, mmu-miR-1b-5p, mmu-miR-200b-3p, mmu-miR-200c-3p, mmu-miR-203-3p, mmu-miR-204-5p, mmu-miR-206-3p, mmu-miR-208a-3p, mmu-miR-208b-3p, mmu-miR-20a-5p, mmu-miR-20b-5p, mmu-miR-210-3p, mmu-miR-217-5p,
mmu-miR-21a-5p, mmu-miR-221-3p, mmu-miR-223-3p, mmu-miR-224-5p, mmu-miR-23a-3p, mmu-miR-24-3p, mmu-miR-25-3p, mmu-miR-26a-5p, mmu-miR-27a-3p, mmu-miR-291b-3p, mmu-miR-297b-3p, mmu-miR-29a-3p, mmu-miR-29b-3p, mmu-miR-301a-3p, mmu-miR-301b-3p, mmu-miR-302a-3p, mmu-miR-3057-3p, mmu-miR-3064-5p, mmu-miR-3074-2-3p, mmu-miR-3085-3p, mmu-miR-3087-3p, mmu-miR-3098-3p, mmu-miR-30a-5p, mmu-miR-30c-5p, mmu-miR-31-5p,
mmu-miR-3105-3p, mmu-miR-32-5p, mmu-miR-324-3p, mmu-miR-329-3p, mmu-miR-340-5p, mmu-miR-344d-3p, mmu-miR-344e-3p, mmu-miR-344f-5p, mmu-miR-3470a, mmu-miR-34a-5p, mmu-miR-351-5p, mmu-miR-362-3p, mmu-miR-362-5p, mmu-miR-363-3p, mmu-miR-367-3p, mmu-miR-369-3p, mmu-miR-374b-5p, mmu-miR-376b-3p, mmu-miR-378a-3p, mmu-miR-381-3p, mmu-miR-3971, mmu-miR-410-3p, mmu-miR-425-5p, mmu-miR-429-3p, mmu-miR-431-5p,
mmu-miR-448-3p, mmu-miR-449a-5p, mmu-miR-451a, mmu-miR-455-3p, mmu-miR-466a-3p, mmu-miR-466a-5p, mmu-miR-466b-3p, mmu-miR-466c-3p, mmu-miR-466d-3p, mmu-miR-466d-5p, mmu-miR-466e-3p, mmu-miR-466e-5p, mmu-miR-466h-5p, mmu-miR-466i-5p, mmu-miR-466j, mmu-miR-466k, mmu-miR-466l-5p, mmu-miR-466m-3p, mmu-miR-466m-5p, mmu-miR-466n-3p, mmu-miR-466o-3p, mmu-miR-466p-3p, mmu-miR-466p-5p, mmu-miR-466q, mmu-miR-467a-5p,
mmu-miR-467f, mmu-miR-467g, mmu-miR-489-3p, mmu-miR-497a-5p, mmu-miR-499-5p, mmu-miR-503-5p, mmu-miR-504-5p, mmu-miR-5101, mmu-miR-539-3p, mmu-miR-539-5p, mmu-miR-541-5p, mmu-miR-669e-5p, mmu-miR-669f-3p, mmu-miR-669i, mmu-miR-669j, mmu-miR-669m-3p, mmu-miR-669m-5p, mmu-miR-670-5p, mmu-miR-677-5p, mmu-miR-692, mmu-miR-696, mmu-miR-706, mmu-miR-709, mmu-miR-721, mmu-miR-743a-3p,
mmu-miR-743b-3p, mmu-miR-7578, mmu-miR-758-3p, mmu-miR-7b-5p, mmu-miR-875-5p, mmu-miR-9-5p, mmu-miR-92a-3p, mmu-miR-92b-3p, mmu-miR-93-5p
